# cholesterol binding (GO:0015485)

Organism: Mus musculus
Source: miEAA, GO Annotations indirect mature

microRNAs (96):
mmu-let-7b-5p, mmu-miR-10a-5p, mmu-miR-10b-5p, mmu-miR-1187, mmu-miR-1194, mmu-miR-1195, mmu-miR-1198-5p, mmu-miR-1199-5p, mmu-miR-122-5p, mmu-miR-1298-5p, mmu-miR-136-5p, mmu-miR-139-5p, mmu-miR-149-5p, mmu-miR-15a-5p, mmu-miR-15b-5p, mmu-miR-16-5p, mmu-miR-17-5p, mmu-miR-181a-5p, mmu-miR-181b-5p, mmu-miR-181c-5p, mmu-miR-181d-5p, mmu-miR-188-5p, mmu-miR-1907, mmu-miR-190a-5p, mmu-miR-1912-3p,
mmu-miR-195a-5p, mmu-miR-19b-3p, mmu-miR-205-5p, mmu-miR-223-3p, mmu-miR-24-3p, mmu-miR-26a-5p, mmu-miR-297b-3p, mmu-miR-298-5p, mmu-miR-29a-3p, mmu-miR-29b-3p, mmu-miR-29c-3p, mmu-miR-301b-3p, mmu-miR-3059-5p, mmu-miR-3089-5p, mmu-miR-3102-3p, mmu-miR-322-5p, mmu-miR-324-3p, mmu-miR-325-3p, mmu-miR-329-3p, mmu-miR-338-3p, mmu-miR-339-5p, mmu-miR-340-3p, mmu-miR-340-5p, mmu-miR-344d-3p, mmu-miR-344e-3p,
mmu-miR-34b-5p, mmu-miR-362-3p, mmu-miR-362-5p, mmu-miR-369-3p, mmu-miR-374b-5p, mmu-miR-410-3p, mmu-miR-425-5p, mmu-miR-451a, mmu-miR-466a-3p, mmu-miR-466a-5p, mmu-miR-466b-3p, mmu-miR-466c-3p, mmu-miR-466d-3p, mmu-miR-466d-5p, mmu-miR-466e-3p, mmu-miR-466e-5p, mmu-miR-466i-5p, mmu-miR-466k, mmu-miR-466l-5p, mmu-miR-466n-3p, mmu-miR-466p-3p, mmu-miR-466p-5p, mmu-miR-467g, mmu-miR-483-5p, mmu-miR-489-3p,
mmu-miR-497a-5p, mmu-miR-503-5p, mmu-miR-5098, mmu-miR-511-3p, mmu-miR-5135, mmu-miR-541-5p, mmu-miR-543-3p, mmu-miR-546, mmu-miR-665-3p, mmu-miR-669f-3p, mmu-miR-669m-3p, mmu-miR-706, mmu-miR-709, mmu-miR-743a-3p, mmu-miR-743b-3p, mmu-miR-758-3p, mmu-miR-7b-5p, mmu-miR-804, mmu-miR-876-5p, mmu-miR-878-3p, mmu-miR-9-5p
